transforming growth factor beta ligand-receptor complex
Rattus norvegicus, Gene Ontology annotations

A protein complex that is formed by the association of a TGF-beta dimeric ligand with 2 molecules of each receptor molecule, TGF-beta type I receptor and TGF-beta type II receptor. The receptor molecules may form homo- or heterodimers but only once bound by the ligand.

Identifier: GO:0070021
Synonyms: TGF-beta ligand-receptor complex; TGFb ligand-receptor complex; TGFbeta ligand-receptor complex
Parent terms: is a plasma membrane signaling receptor complex; is a serine/threonine protein kinase complex
Aspect: cellular component
Evidence codes: ISO sequence orthology

Genes annotated directly: part of, ISO (4):
Tgfbr2, Tgfb1, Tgfb3, Tgfbr1
